Organism: Rattus norvegicus
Source: Rat Genome Database disease ontology annotations
Evidence codes: ISO sequence orthology

Genes annotated directly (1):
- Tmem67 (transmembrane protein 67): ISO from OMIM; ISO from ClinVar PMID:17160906

Disease: RHYNS Syndrome
Identifier: DOID:9005786
Synonyms: Retinitis pigmentosa, HYpopituitarism, Nephronophthisis, and mild Skeletal dysplasia; Retinitis pigmentosa syndrome; RHYNS
Parent terms: is a retinitis pigmentosa; is a syndrome; is a hypopituitarism
